Organism: Xenopus laevis
Source: Alliance of Genome Resources disease annotations
Evidence codes: IEA electronic annotation

Associated genes (1):
- surf1.L (SURF1, cytochrome c oxidase assembly factor L homeolog): implicated via orthology, IEA based on SURF1 (Hsa)

Disease: Charcot-Marie-Tooth disease type 4K
A Charcot-Marie-Tooth disease type 4 that has material basis in homozygous or compound heterozygous mutation in the SURF1 gene on chromosome 9q34.
Identifier: DOID:0110187
Synonyms: autosomal recessive Charcot-Marie-Tooth disease type 4K; CHARCOT-MARIE-TOOTH DISEASE, DEMYELINATING, AUTOSOMAL RECESSIVE, TYPE 4K; Charcot-Marie-Tooth disease, demyelinating, type 4K; CHARCOT-MARIE-TOOTH NEUROPATHY, DEMYELINATING, AUTOSOMAL RECESSIVE, TYPE 4K; CMT4K; SURF1-related Charcot-Marie-Tooth disease type 4
Parent terms: is a Charcot-Marie-Tooth disease type 4; is a autosomal recessive disease
